microRNA set: negative regulation of myelination (GO:0031642)
Species: Rattus norvegicus
Database: miEAA, GO Annotations indirect mature

microRNAs (10):
- rno-miR-132-3p
- rno-miR-144-3p
- rno-miR-21-3p
- rno-miR-21-5p
- rno-miR-210-5p
- rno-miR-212-3p
- rno-miR-216a-5p
- rno-miR-26a-5p
- rno-miR-26b-5p
- rno-miR-351-5p
